resistance to chemicals: increased (nikkomycin Z)
Candida albicans SC5314, Candida Genome Database phenotype annotations

Parent terms: is a resistance to chemicals: increased

Genes whose perturbation gives this phenotype (4):
- XOG1 (glucan 1,3-beta-glucosidase): null, homozygous diploid, classical genetics PMID:9308184
- PBS2 (mitogen-activated protein kinase kinase): null, homozygous diploid, classical genetics PMID:15817773
- GIG1 (Gig1p): null, homozygous diploid, classical genetics PMID:20675577
- RIM101 (alkaline-responsive transcriptional regulator): activation, heterozygous diploid, classical genetics PMID:17005841
